THAP10 (THAP domain containing 10)
Homo sapiens, ChEA3, Enrichr query co-occurrence library

Content: the 300 genes that most often appear with the factor in gene lists submitted for enrichment analysis

Co-occurring genes (298):
EGR1, LRRC49, AURKB, BHLHE40, DDIT4, GDF15, NCOA3, SERPINB8, VSIG2, LRIG1, PMAIP1, FOS, PCDHB16, CXCL8, CHEK2, RGS2, NIBAN1, CXCL10, CKS2, DKK1, POLR1B, ASF1B, JUN, KIF11, ASPM,
ANLN, NDC80, DUSP12, FANCA, CCN1, DTL, CCNE2, GPAT3, TOP2A, TRIP13, CEP55, CCNA2, MLF2, XK, CCN2, CITED2, DUSP6, MAD2L1, ZWINT, PCLAF, TMEM158, THBS1, SLC7A11, TTK, CENPF,
KLF4, TXNIP, HMGB2, SDC4, CADPS2, HOOK2, CLGN, MT2A, STC2, PBK, NUF2, DUSP5, TK1, UBE2T, IFIT1, ATF3, CHAC1, KIF15, GADD45A, PTGS2, ID1, PGF, CDC7, PHLDA1, CCL2,
SOX9, H1-0, KIF14, ATP1B1, BRCA1, SACK1D, AURKA, KIF4A, KIF20A, OIP5, E2F8, PRC1, MYC, ASNS, HMMR, IER3, CDC42EP3, NUSAP1, SGK1, CDC20, CCNB1, MT1X, HECA, UBE2C, MELK,
RAD51AP1, ADM, HSPA1A, CDCA5, IFIT2, MCM10, NR1D2, IFIT3, DLGAP5, CPA4, CENPE, LARP6, DPYSL2, DDIT3, ENC1, RFC4, IFI44L, NEK2, PRNP, MCM7, SLC7A5, PRIM1, RHOB, ID2, GINS2,
DEPDC1, UHRF1, GADD45B, PPP1R15A, BUB1B, HOOK1, TYMS, TFPI2, BLM, CDK1, RRM2, CDT1, CCND1, CCNB2, PLK2, DDIAS, AKR1C3, SERPINI1, DDR2, IFI44, SLC38A1, EDN1, HBEGF, MT1F, PMEPA1,
CDCA8, NCAPG, EFNB2, HMOX1, CENPW, MNS1, HSPA2, RACGAP1, SMIM29, VEGFA, PPP1R14C, BMP4, GGH, ERRFI1, NETO2, CDCA7, H2BC21, NR2F2, FOSL1, DEPP1, MYBL1, PLK4, ANXA3, PLK1, CENPU,
PLOD2, TRIB1, CDC45, TRIB3, KIF23, PIMREG, KIF2C, BIRC5, POLE2, GMNN, MAFF, LURAP1L, ARL4C, MCM6, EXO1, RND3, SPC25, PSPH, IRS2, KLF5, IFI6, SERPINE1, SERPINE2, H2BC12, ABCB1,
COLEC11, CDKN3, SYTL2, DLEC1, SOCS2, BAMBI, VLDLR, SCG5, PHGDH, SMC2, KNTC1, BHLHE41, MKI67, CDC6, GCH1, PCNA, FLRT3, PRKCSH, MELTF, PEG10, ENO2, FANCI, NUPR1, ORC6, FBXO5,
OSER1, CYP1B1, MMP1, AHNAK2, SGO2, ECT2, ITGB3BP, GEM, KRCC1, DSCC1, CLDN1, HHAT, FHL2, BIRC3, SLC1A4, DNAJB9, CDCA2, ATAD2, LAMP3, LONP1, HJURP, KIF18A, CAMK2N1, FOSB, NUAK1,
POPDC1, MEF2C, DEPDC1B, DIAPH3, IL1B, MXD1, SHCBP1, E2F7, IGFBP3, PTTG1, TSPAN13, RMI1, SRCAP, MAP1B, E2F2, STIL, ID3, TACC3, TSC22D3, PRR11, GATD3, MCM3, CKAP2L, CKS1B, CENPA,
FZD9, SPAG5, TOB1, SPOCK1, SKA1, TPX2, GINS1, MND1, MOCOS, MCM4, ANXA1, POLR1G, UPP1, G0S2, ZFP36, PRSS23, AMIGO2, SOAT2, CHAF1B, ALDH1A3, JUNB, PIGU, GBP1
